# nucleotide excision repair

Organism: Homo sapiens
Source: Harmonizome dataset GAD Gene-Disease Associations
Set type: disease
Association: gene-disease associations curated from genetic association studies
Measurement: genetic association by data aggregation from genome-wide association and other genetic association studies

disease cluster belonging to disease group other (Genetic Association Database)

Genes (8):
- CYP1B1 (cytochrome P450 family 1 subfamily B member 1)
- ERCC1 (ERCC excision repair 1, endonuclease non-catalytic subunit)
- ERCC2 (ERCC excision repair 2, TFIIH core complex helicase subunit)
- ERCC5 (ERCC excision repair 5, endonuclease)
- ERCC6 (ERCC excision repair 6, chromatin remodeling factor)
- RAD23B (RAD23 nucleotide excision repair protein B)
- XPA (XPA, DNA damage recognition and repair factor)
- XPC (XPC complex subunit, DNA damage recognition and repair factor)
